# Cap-dependent Translation Initiation R-HSA-72737

Organism: Homo sapiens
Source: Enrichr library Reactome 2022
Set type: genes taking part in a curated pathway
Resource: https://reactome.org/download-data

Genes (116):
- EIF1AX (eukaryotic translation initiation factor 1A X-linked)
- EIF2B1 (eukaryotic translation initiation factor 2B subunit alpha)
- EIF2B2 (eukaryotic translation initiation factor 2B subunit beta)
- EIF2B3 (eukaryotic translation initiation factor 2B subunit gamma)
- EIF2B4 (eukaryotic translation initiation factor 2B subunit delta)
- EIF2B5 (eukaryotic translation initiation factor 2B subunit epsilon)
- EIF2S1 (eukaryotic translation initiation factor 2 subunit alpha)
- EIF2S2 (eukaryotic translation initiation factor 2 subunit beta)
- EIF2S3 (eukaryotic translation initiation factor 2 subunit gamma)
- EIF3A (eukaryotic translation initiation factor 3 subunit A)
- EIF3B (eukaryotic translation initiation factor 3 subunit B)
- EIF3C (eukaryotic translation initiation factor 3 subunit C)
- EIF3D (eukaryotic translation initiation factor 3 subunit D)
- EIF3E (eukaryotic translation initiation factor 3 subunit E)
- EIF3F (eukaryotic translation initiation factor 3 subunit F)
- EIF3G (eukaryotic translation initiation factor 3 subunit G)
- EIF3H (eukaryotic translation initiation factor 3 subunit H)
- EIF3I (eukaryotic translation initiation factor 3 subunit I)
- EIF3J (eukaryotic translation initiation factor 3 subunit J)
- EIF3K (eukaryotic translation initiation factor 3 subunit K)
- EIF3L (eukaryotic translation initiation factor 3 subunit L)
- EIF3M (eukaryotic translation initiation factor 3 subunit M)
- EIF4A1 (eukaryotic translation initiation factor 4A1)
- EIF4A2 (eukaryotic translation initiation factor 4A2)
- EIF4B (eukaryotic translation initiation factor 4B)
- EIF4E (eukaryotic translation initiation factor 4E)
- EIF4EBP1 (eukaryotic translation initiation factor 4E binding protein 1)
- EIF4G1 (eukaryotic translation initiation factor 4 gamma 1)
- EIF4H (eukaryotic translation initiation factor 4H)
- EIF5 (eukaryotic translation initiation factor 5)
- EIF5B (eukaryotic translation initiation factor 5B)
- FAU (FAU ubiquitin like and ribosomal protein S30 fusion)
- MRPL13 (mitochondrial ribosomal protein L13)
- PABPC1 (poly(A) binding protein cytoplasmic 1)
- RPL10A (ribosomal protein L10a)
- RPL10L (ribosomal protein L10 like)
- RPL11 (ribosomal protein L11)
- RPL12 (ribosomal protein L12)
- RPL13A (ribosomal protein L13a)
- RPL14 (ribosomal protein L14)
- RPL15 (ribosomal protein L15)
- RPL18 (ribosomal protein L18)
- RPL18A (ribosomal protein L18a)
- RPL19 (ribosomal protein L19)
- RPL21 (ribosomal protein L21)
- RPL22 (ribosomal protein L22)
- RPL22L1 (ribosomal protein L22 like 1)
- RPL23 (ribosomal protein L23)
- RPL23A (ribosomal protein L23a)
- RPL26 (ribosomal protein L26)
- RPL26L1 (ribosomal protein L26 like 1)
- RPL27 (ribosomal protein L27)
- RPL27A (ribosomal protein L27a)
- RPL28 (ribosomal protein L28)
- RPL29 (ribosomal protein L29)
- RPL3 (ribosomal protein L3)
- RPL30 (ribosomal protein L30)
- RPL31 (ribosomal protein L31)
- RPL32 (ribosomal protein L32)
- RPL34 (ribosomal protein L34)
- RPL35 (ribosomal protein L35)
- RPL35A (ribosomal protein L35a)
- RPL36 (ribosomal protein L36)
- RPL36A (ribosomal protein L36a)
- RPL36AL (ribosomal protein L36a like)
- RPL37 (ribosomal protein L37)
- RPL37A (ribosomal protein L37a)
- RPL38 (ribosomal protein L38)
- RPL39 (ribosomal protein L39)
- RPL39L (ribosomal protein L39 like)
- RPL3L (ribosomal protein L3 like)
- RPL4 (ribosomal protein L4)
- RPL41 (ribosomal protein L41)
- RPL5 (ribosomal protein L5)
- RPL6 (ribosomal protein L6)
- RPL7 (ribosomal protein L7)
- RPL7A (ribosomal protein L7a)
- RPL8 (ribosomal protein L8)
- RPL9 (ribosomal protein L9)
- RPLP0 (ribosomal protein lateral stalk subunit P0)
- RPLP1 (ribosomal protein lateral stalk subunit P1)
- RPLP2 (ribosomal protein lateral stalk subunit P2)
- RPS10 (ribosomal protein S10)
- RPS11 (ribosomal protein S11)
- RPS12 (ribosomal protein S12)
- RPS13 (ribosomal protein S13)
- RPS14 (ribosomal protein S14)
- RPS15 (ribosomal protein S15)
- RPS15A (ribosomal protein S15a)
- RPS16 (ribosomal protein S16)
- RPS17 (ribosomal protein S17)
- RPS19 (ribosomal protein S19)
- RPS2 (ribosomal protein S2)
- RPS20 (ribosomal protein S20)
- RPS21 (ribosomal protein S21)
- RPS23 (ribosomal protein S23)
- RPS24 (ribosomal protein S24)
- RPS25 (ribosomal protein S25)
- RPS27 (ribosomal protein S27)
- RPS27A (ribosomal protein S27a)
- RPS27L (ribosomal protein S27 like)
- RPS28 (ribosomal protein S28)
- RPS29 (ribosomal protein S29)
- RPS3 (ribosomal protein S3)
- RPS3A (ribosomal protein S3A)
- RPS4X (ribosomal protein S4 X-linked)
- RPS4Y1 (ribosomal protein S4 Y-linked 1)
- RPS4Y2 (ribosomal protein S4 Y-linked 2)
- RPS5 (ribosomal protein S5)
- RPS6 (ribosomal protein S6)
- RPS7 (ribosomal protein S7)
- RPS8 (ribosomal protein S8)
- RPS9 (ribosomal protein S9)
- RPSA (ribosomal protein SA)
- RSL24D1 (ribosomal L24 domain containing 1)
- UBA52 (ubiquitin A-52 residue ribosomal protein fusion product 1)
